Phenotype: Subcutaneous panniculitis-like T-cell lymphoma
Organism: Homo sapiens
Source: Human Phenotype Ontology gene annotations
A form of T-cell non-Hodgkin lymphoma in which cytotoxic CD8+ T cells infiltrate adipose tissue forming subcutaneous nodules.
Identifier: HP:0034403
Parent terms: is a T-cell lymphoma

Genes with this phenotype in their diseases (1):
- HAVCR2 (hepatitis A virus cellular receptor 2): subcutaneous panniculitis-like T-cell lymphoma (OMIM:618398, 16/16)
